Organism: Mus musculus
Source: RegNetwork

Targets (5):
Apc2, Ncor1, Apc, Ctnnb1, Barx2

Regulator: Tbl1x (transducin beta like 1 X-linked)
